Organism: Homo sapiens
Source: Harmonizome dataset GO Molecular Function Annotations 2025
Set type: molecular function
Association: gene-molecular function associations from curated gene annotations
Measurement: association by literature curation

Genes (707):
HOXC11, NR2F6, TGIF2LX, HOXB2, GATA5, FOXA1, CLOCK, NOTO, JUND, E2F4, SOX10, ESRRB, RAX, NR3C2, TFAM, SPI1, FOXJ3, HMGB2, ESX1, BCL6B, ISX, FLII, HOXB4, RXRG, GATA3,
PER3, FOXO3, NFKB2, MIXL1, RFX2, CENPC, ERBB4, GMEB1, HNF1A, TFCP2L1, KLF16, CHD3, MYCN, TFE3, BHLHE22, ANKRD23, JDP2, RARB, MYT1, ZBTB22, NR3C1, ZW10, DRGX, PROX1, ATOH7,
SUV39H2, IRF8, EMX2, FOXR2, NFATC1, SIX1, SIX4, TLX3, PITX2, ZNF771, FOXD2, HSD17B4, TEAD2, HOXA9, ZNF660, ZNF713, DLX5, SP2, HOXD3, THRB, NR1D2, ETS1, ETV2, BCOR, IRF6,
NFIB, DPF1, ARX, ZFP1, IRX3, ZBTB12, CUX1, PRDM1, SMAD3, ZFHX3, SOX3, NR1I3, IRF1, ONECUT2, FOXJ2, HMX1, HES2, RFX5, FOXE1, RXRA, OVOL2, SNCA, FOXK2, ZBTB32, KLF4,
ZNF276, PAX4, ETV1, GBX2, HMGB1, TBXT, HOXA7, ZIC1, TCF7L2, POU4F3, ATOH1, RHOXF2, NR5A2, HES7, ZNF335, TFAP4, HSF2, BCL6, HAND1, MYBL2, ELOF1, NKX2-8, TEF, HOXC8, NKX6-3,
NFATC3, ARGFX, KLF6, HOXA5, FOXA3, DAND5, MEF2B, IRF9, HOXD10, ZNF217, HNRNPL, SNAI2, SCRT2, HSFY1, REST, NR2C1, THRA, KAT7, MACROH2A2, ZNF684, ZSCAN1, ORC3, FOXK1, ZBTB37, CDK5RAP2,
SMIM44, ATF6, TP73, ZNF282, RNASEH2A, SOX4, SHOX, RORC, ATF6B, ZSCAN16, BAHD1, ATF7, USF2, KLF15, ARID5A, TBX3, TBL1XR1, PAX1, ZNF140, SUV39H1, NANOG, BBX, YY2, LHX9, ZNF345,
HOXB1, CDX1, PRDM5, FOXG1, SOX12, FEV, HOXD11, RFX3, MLXIPL, KIF2C, BCL11B, NR1H4, DHX36, MTERF3, HSF4, PRDM4, DMRT3, BSX, NFAT5, ZNF639, CREB3L1, ZKSCAN2, NR4A2, GRWD1, CDC45,
OSR1, OSR2, MEIS2, STAT3, ZBTB33, CEBPA, LBX1, DDIT3, RFX4, HOXD13, MEOX1, MAFG, RORB, MYF6, RARG, PBX1, TFEC, ZNF12, PAX2, ZNF23, ARNT2, PITX1, NR1H3, FOXC2, EN2,
HOXD1, ZNF658, IRF4, ARID4B, HEY1, SNAI1, UNCX, KMT2D, DLX2, NFATC4, SKOR1, BHLHE40, SOX17, PIAS1, ZBTB43, ZNF274, FOXA2, HOXB7, ESRRA, TCF7L1, GCM2, NFYC, ZBED1, SNAI3, CIITA,
HOXC13, SP9, ZNF177, ZNF75A, EGR3, NKX2-1, E2F8, TAF7, POU6F1, ERG, HDAC4, TFEB, POU3F4, CCDC169-SOHLH2, PER2, TFAP2A, ZBTB7A, MAFA, TAF2, ZIC5, RUNX2, TNF, NKX2-5, OLIG2, HMGA2,
MYOD1, ZNF579, FOXP3, EOMES, FOXR1, MBD4, SPIB, SOHLH1, CPSF4, KLF17, GSC2, POU1F1, ZNF768, GATA4, ZNF784, ZNF568, KLF1, ASCL1, POU4F1, XPA, TCFL5, ISL2, NKX3-1, LEF1, CTCF,
CREB3L3, RUNX3, ZBTB46, GLIS2, NHLH2, DLX6, TBX15, NKX6-2, HOXC10, CEBPB, SMAD5, E2F2, ZBED2, KDM5A, EVX2, NFKB1, ZBTB14, NFIX, ZNF740, HOXA13, DLX3, PPARG, DMRTA2, FOSL1, ALX3,
RHOXF1, GATA1, VENTX, TAL1, HMBOX1, HSPD1, FIGLA, ZNF444, SKOR2, SOX18, ZSCAN9, GFI1, RXRB, NR4A1, ZNF32, ETV5, HSF5, NR2F1, ZNF704, CREB5, EGR4, FOXH1, TBX6, ZBED6, FOXC1,
GLI2, HOXA6, MSX1, PHOX2B, SLC25A15, LHX5, NHLH1, SLC25A2, POU5F1, OLIG3, TFAP2C, YBX1, ZBTB20, CREB3L4, RFX7, HOXD12, BEND3, ZNF460, FOXN1, IRF5, ZFP42, HMX2, CTCFL, KLF11, BARX2,
SHOX2, UBP1, ETV7, HOXB8, GABPA, ELF4, GLI3, FOXJ1, SREBF1, BMAL1, HIVEP1, PDHX, FOSB, RUNX1, ZBTB48, NFATC2, JUN, SOX6, GABPB2, ALX1, MAX, EGR1, HES6, ZBTB8A, ZNF343,
LHX8, ORC4, ZNF76, TFAP2B, SOX13, HOXD4, TGIF2, BHLHE41, NR1D1, RFX1, ALX4, BHLHE23, IRF7, LHX1, TBX1, ETS2, ZBTB26, HAND2, HINFP, NR5A1, PAX8, HOXB6, CARM1, TCF7, BATF,
SFPQ, TSPYL2, ATF5, GATA2, CRX, ASH2L, ZNF449, ZBTB45, MAF, ARID5B, SIX2, ZSCAN4, TCF12, LHX4, MAFK, SOX9, HOXB5, NR2C2, GDNF, CENPB, SOX30, HLF, GATA6, ZBTB7B, ZNF174,
NEUROD1, ZNF501, CDX2, HEY2, KDM5B, FOXO4, PROP1, ATF3, ZNF454, NCOR1, HOXB13, ZNF296, MIA3, RFX6, FOXQ1, FOXI1, USF1, HOXA4, SOX11, ZIC3, HOXC12, DUX4, KCNH2, PAX6, PRDM9,
MACROH2A1, RBBP5, HOXA2, MEF2C, POLA1, KLF14, MAFF, HOXC4, ZSCAN29, ALKBH2, PAX9, BATF3, HDAC5, CREB1, LOC102724023, LIN28B, PKNOX1, FOXB1, E2F3, XBP1, BACH2, ELK4, ZNF746, SOX7, SMAD4,
PTF1A, PKNOX2, DMRTA1, FOXP1, TP53, TGIF2LY, HOXB9, ESRRG, NFE2L2, IRX5, ZSCAN23, ATMIN, NEUROG1, ELF5, E2F1, TAF9, CREM, GCM1, TBX21, NFYA, SOX14, EGR2, OTX2, ESR1, ABL1,
TLX2, HOXC9, POU3F1, GLI1, GSX2, NFYB, OTX1, DPRX, IRX1, MSX2, ZNF513, ZNF250, PAX7, CEBPE, MSGN1, ZFP41, SLC25A37, TBP, TBX2, MESP1, BARHL1, NRL, AHRR, PER1, ZNF808,
ZNF821, SIX6, PRRX2, MBNL2, NR1I2, GFI1B, ETV3, CRY2, HOXD9, DMRT1, KLF5, TBX20, E2F7, DLX4, NR6A1, KLF12, MEF2D, SMARCA2, VSX2, SCRT1, CDX4, BNC1, ZNF384, ISL1, BRCA1,
SP3, GLIS1, TCF21, ELF3, NEUROD2, TFCP2, HESX1, SPDEF, SIX3, MEIS3, MZF1, BRD7, BASP1, LBX2, SOX2, HOXA10, ZNF580, LMX1A, KLF2, CEBPG, MEOX2, YAP1, ZSCAN5A, POU3F2, KLF13,
ATF4, DMBX1, TFAP2E, SP8, ZBTB2, ARID4A, HHEX, EVX1, NKX2-3, RNF10, HSF1, MESP2, TBX19, ELF2, ZNF385D, GMEB2, DLX1, NPAS2, PHOX2A, ZNF524, SREBF2, DHX9, CDC6, ZNF281, SMAD6,
BARHL2, ZNF263, CUX2, TGIF1, BHLHA15, AHR, PPARD, BRD4, DHX33, XRCC6, GSX1, DUXA, ONECUT3, NKX3-2, HOXA1, HES5, TEAD1, IRF2, GABPB1, GRHL1, VAX1, YY1, ZIC4, SOX8, ONECUT1,
FOXD3, XRCC5, ZNF787, MNX1, SOX5, GSC, POU2F2, OVOL1, KLF3, ETV4, CREB3L2, DDX11, ZNF597, VAX2, CEBPD, HIC1, SRF, MEN1, PRDM16, MYOG, ZBED4, KLF10, ZNF410, EMX1, RARA,
KCNH8, MLH3, PITX3, HOXD8, POU2F3, ZNF396, WT1, ASCL2, RELA, FOXN2, NFE2, DMRTC2, FERD3L, ZBTB18, HOXA11, VSX1, NEUROG2, TBX18, FOS, HNRNPU, LMX1B, NR2E1, ORC5, DPEP2, FOXL2,
PAX3, TBL1X, IRF3, EN1, MCM10, LHX6, AREG

Set: sequence-specific double-stranded DNA binding
Link: http://amigo.geneontology.org/amigo/term/GO:1990837
